Organism: Rattus norvegicus
Source: Rat Genome Database, Mammalian Phenotype annotations

Genes whose perturbation gives this phenotype (3):
- Crebbp (CREB binding lysine acetyltransferase): PMID:32206715
- Prkar1b (protein kinase cAMP-dependent type I regulatory subunit beta): PMID:33479380
- Rin1 (Ras and Rab interactor 1): PMID:32174475

Phenotype: decreased freezing behavior
a decreased display, frequency, or duration of freezing behavior
Identifier: MP:0020422
Synonyms: decreased freezing behaviour
Parent terms: is a abnormal freezing behavior
